# Sirtuin mediated pathway

Organism: Rattus norvegicus
Source: Rat Genome Database Pathway Ontology annotations
Evidence codes: ISO sequence orthology

Sirtuins belong to the class III deacetylases that carry out NAD-dependent deacetylation and other activities. They are sensors of NAD/NAM ratio and play important roles in cellular homeostasis.

Genes annotated directly (7):
- Sirt3 (sirtuin 3): ISO PMID:26785480
- Sirt2 (sirtuin 2): ISO PMID:26785480
- Sirt6 (sirtuin 6): ISO PMID:26785480
- Sirt5 (sirtuin 5): ISO PMID:26785480
- Sirt7 (sirtuin 7): ISO PMID:26785480
- Sirt4 (sirtuin 4): ISO PMID:26785480
- Sirt1 (sirtuin 1): ISO PMID:26785480

Identifier: PW:0002584
Parent terms: is a nicotinamide adenine nucleotide utilization pathway
